Set: chondroitin sulfate proteoglycan biosynthetic process
Species: Homo sapiens
Database: Harmonizome dataset GO Biological Process Annotations 2025
Description: The chemical reactions and pathways resulting in the formation of chondroitin sulfate proteoglycan, any glycoprotein whose glycosaminoglycan units are chondroitin sulfate. Chondroitin sulfates are a group of 10-60 kDa glycosaminoglycans, widely distributed in cartilage and other mammalian connective tissues; the repeat units consist of beta-(1,4)-linked D-glucuronyl beta-(1,3)-N-acetyl-D-galactosamine sulfate. (Gene Ontology, GO_0050650)
Link: http://amigo.geneontology.org/amigo/term/GO:0050650
Set type: biological process
Association: gene-biological process associations from curated gene annotations
Measurement: association by literature curation

Genes (9):
B3GALT6 B3GAT1 B3GAT2 B3GAT3 CSGALNACT1 CSGALNACT2 PXYLP1 XYLT1 XYLT2
